post-embryonic foregut morphogenesis
Danio rerio, Gene Ontology annotations

The process in which the anatomical structures of the foregut are generated and organized, during the post-embryonic phase.

Identifier: GO:0048618
Parent terms: is a post-embryonic animal morphogenesis; part of foregut morphogenesis
Aspect: biological process
Evidence codes: IMP mutant phenotype

Genes annotated directly (1):
- shha (sonic hedgehog signaling molecule a): acts upstream of or within, IMP PMID:12618131
